# Longevity regulating pathway - multiple species

Organism: Mus musculus
Source: miEAA, KEGG mature

microRNAs (154):
mmu-miR-873a-5p, mmu-miR-381-3p, mmu-miR-27a-3p, mmu-miR-346-5p, mmu-miR-19b-3p, mmu-miR-539-3p, mmu-miR-342-5p, mmu-miR-694, mmu-miR-126a-3p, mmu-miR-187-3p, mmu-miR-683, mmu-miR-138-5p, mmu-miR-3082-5p, mmu-miR-669g, mmu-miR-592-5p, mmu-miR-346-3p, mmu-miR-195a-5p, mmu-miR-344f-3p, mmu-miR-146b-5p, mmu-miR-297a-5p, mmu-miR-24-3p, mmu-miR-669n, mmu-miR-29a-3p, mmu-miR-425-5p, mmu-miR-1898,
mmu-miR-143-3p, mmu-miR-669h-3p, mmu-miR-144-3p, mmu-miR-34b-5p, mmu-miR-668-3p, mmu-miR-466k, mmu-miR-1896, mmu-miR-669k-3p, mmu-miR-181c-3p, mmu-miR-3098-3p, mmu-miR-3064-5p, mmu-miR-34a-3p, mmu-miR-22-3p, mmu-miR-3065-5p, mmu-miR-29b-3p, mmu-miR-466q, mmu-miR-18a-5p, mmu-miR-223-3p, mmu-miR-3095-5p, mmu-miR-149-5p, mmu-miR-669a-3p, mmu-miR-136-5p, mmu-miR-362-3p, mmu-miR-298-5p, mmu-miR-883b-3p,
mmu-miR-1192, mmu-miR-34a-5p, mmu-miR-1264-3p, mmu-miR-207, mmu-miR-101a-3p, mmu-miR-212-3p, mmu-miR-129-5p, mmu-miR-150-5p, mmu-miR-467f, mmu-miR-291b-3p, mmu-miR-466f-3p, mmu-miR-181a-5p, mmu-miR-466a-3p, mmu-miR-200a-3p, mmu-miR-878-5p, mmu-miR-142a-3p, mmu-miR-466m-3p, mmu-miR-466l-3p, mmu-miR-103-3p, mmu-miR-139-5p, mmu-miR-208a-5p, mmu-miR-466b-3p, mmu-miR-494-3p, mmu-miR-362-5p, mmu-miR-297b-3p,
mmu-miR-145a-5p, mmu-miR-340-5p, mmu-miR-717, mmu-miR-466l-5p, mmu-miR-669b-5p, mmu-miR-495-3p, mmu-miR-466e-3p, mmu-miR-370-3p, mmu-miR-883a-3p, mmu-miR-211-5p, mmu-miR-9-5p, mmu-miR-30e-5p, mmu-miR-1a-3p, mmu-miR-204-5p, mmu-miR-3097-3p, mmu-miR-3090-5p, mmu-miR-132-3p, mmu-miR-217-5p, mmu-miR-133a-3p, mmu-miR-335-3p, mmu-miR-350-3p, mmu-miR-451a, mmu-miR-467g, mmu-miR-466i-3p, mmu-miR-883a-5p,
mmu-miR-3057-3p, mmu-miR-1195, mmu-miR-96-3p, mmu-miR-709, mmu-miR-29b-1-5p, mmu-miR-27a-5p, mmu-miR-1b-5p, mmu-miR-466d-3p, mmu-miR-199a-5p, mmu-miR-466d-5p, mmu-miR-15a-5p, mmu-miR-124-3p, mmu-miR-466c-3p, mmu-miR-29c-3p, mmu-miR-296-3p, mmu-miR-5101, mmu-miR-1199-5p, mmu-miR-155-5p, mmu-miR-335-5p, mmu-miR-3089-5p, mmu-miR-7a-5p, mmu-miR-182-5p, mmu-miR-199a-3p, mmu-miR-329-3p, mmu-miR-214-3p,
mmu-miR-301b-3p, mmu-miR-712-5p, mmu-miR-3085-3p, mmu-miR-669o-3p, mmu-miR-669f-3p, mmu-miR-99b-5p, mmu-miR-21a-5p, mmu-miR-101b-3p, mmu-miR-17-5p, mmu-miR-758-3p, mmu-miR-466o-3p, mmu-miR-3473c, mmu-miR-126a-5p, mmu-miR-26a-5p, mmu-miR-188-5p, mmu-miR-486a-5p, mmu-miR-96-5p, mmu-miR-713, mmu-miR-3105-5p, mmu-miR-875-5p, mmu-miR-466p-3p, mmu-miR-324-3p, mmu-let-7b-5p, mmu-miR-466i-5p, mmu-miR-669a-3-3p,
mmu-miR-692, mmu-miR-7b-5p, mmu-miR-759, mmu-miR-666-3p
